Organism: Drosophila melanogaster
Source: Alliance of Genome Resources disease annotations
Evidence codes: IEA electronic annotation

Associated genes (21):
- ATPsynO (ATP synthase, oligomycin sensitivity conferring protein): implicated via orthology, IEA based on ATP5 (Sce)
- bsf (bicoid stability factor): implicated via orthology, IEA based on LRPPRC (Hsa)
- CG3803 (uncharacterized protein): implicated via orthology, IEA based on COX15 (Hsa)
- Cox10 (Cytochrome c oxidase assembly factor 10): implicated via orthology, IEA based on COX10 (Sce)
- Lipt1 (Lipoyltransferase 1): implicated via orthology, IEA based on AIM22 (Sce), LIPT1 (Hsa)
- Lrpprc2 (Leucine-rich pentatricopeptide repeat containing 2): implicated, CEA (Lrpprc2<A>) PMID:26176594; CEA (Lrpprc2<E>) PMID:26176594 | implicated via orthology, IEA based on LRPPRC (Hsa)
- mt:ATPase6 (mitochondrial ATPase subunit 6): implicated via orthology, IEA based on ATP6 (Sce), MT-ATP6 (Hsa)
- mt:ND1 (mitochondrial NADH-ubiquinone oxidoreductase chain 1): implicated via orthology, IEA based on MT-ND1 (Hsa)
- mt:ND3 (mitochondrial NADH-ubiquinone oxidoreductase chain 3): implicated via orthology, IEA based on MT-ND3 (Hsa)
- mt:ND5 (mitochondrial NADH-ubiquinone oxidoreductase chain 5): implicated via orthology, IEA based on MT-ND5 (Hsa)
- ND-18 (NADH dehydrogenase (ubiquinone) 18 kDa subunit): implicated via orthology, IEA based on NDUFS4 (Hsa), Ndufs4 (Mmu)
- ND-23 (NADH dehydrogenase (ubiquinone) 23 kDa subunit): implicated, CEA (P{KK102085}unspecified) PMID:29285794; CEA (P{EP}ND-23<G14097>|ND-23<60114>) PMID:29496745; CEA (ND-23<60114>) PMID:29496745
- ND-49 (NADH dehydrogenase (ubiquinone) 49 kDa subunit): implicated via orthology, IEA based on NDUFS2 (Hsa)
- ND-49L (NADH dehydrogenase (ubiquinone) 49 kDa subunit-like): implicated via orthology, IEA based on NDUFS2 (Hsa)
- rho-7 (rhomboid-7): implicated via orthology, IEA based on Parl (Mmu)
- SdhA (Succinate dehydrogenase, subunit A (flavoprotein)): implicated via orthology, IEA based on SDH1 (Sce), SDHA (Hsa)
- SdhAL (Succinate dehydrogenase, subunit A (flavoprotein)-like): implicated via orthology, IEA based on SDHA (Hsa)
- SdhC (Succinate dehydrogenase, subunit C): implicated via orthology, IEA based on Sdhc (Mmu)
- SdhCL (Succinate dehydrogenase, subunit C-like): implicated via orthology, IEA based on Sdhc (Mmu)
- Sod2 (Superoxide dismutase 2 (Mn)): implicated via orthology, IEA based on Sod2 (Mmu)
- Surf1 (Surfeit 1): implicated, CEA (P{UAS-Surf1.RNAi}unspecified) PMID:25164807; CEA (P{UAS-Surf1.RNAi}unspecified) PMID:26489648 | implicated via orthology, IEA based on SHY1 (Sce), SURF1 (Hsa), Surf1 (Mmu)

Further genes annotated to more specific terms (3):
- CG10383 (uncharacterized protein)
- CG5455 (uncharacterized protein)
- Echs1 (Enoyl-CoA hydratase, short chain 1)

Disease: Leigh disease
A cytochrome-c oxidase deficiency disease characterized by progressive loss of mental and movement abilities. Symptoms usually begin between ages of three months and two years and include loss of appetite, vomiting, irritability and seizure activity.
Identifier: DOID:3652
Synonyms: infantile Leigh disease; infantile necrotizing encephalomyelopathy; infantile subacute necrotizing encephalopathy; juvenile Leigh disease; juvenile subacute necrotizing encephalomyelopathy; juvenile subacute necrotizing encephalopathy
Parent terms: is a cytochrome-c oxidase deficiency disease; is a Pyruvate Metabolism, Inborn Errors; is a Metabolic Brain Diseases, Inborn
Child terms with annotated genes: mitochondrial short-chain enoyl-CoA hydratase 1 deficiency (1); 3-methylglutaconic aciduria with deafness, encephalopathy, and Leigh-like syndrome (2); French Canadian Leigh disease (2)
